Organism: Homo sapiens
Source: Enrichr library DisGeNET (part 2 of 2)
Set type: genes associated with a disease
Resource: https://www.disgenet.org

Genes, continued:
MIR134, MIR135B, MIR136, MIR137, MIR139, MIR140, MIR141, MIR142, MIR143, MIR144, MIR145, MIR146A, MIR146B, MIR148A, MIR148B, MIR149, MIR150, MIR151A, MIR152, MIR155, MIR15A, MIR15B, MIR17, MIR17HG, MIR181A2,
MIR181C, MIR181D, MIR182, MIR183, MIR184, MIR185, MIR186, MIR187, MIR188, MIR18A, MIR18B, MIR190A, MIR190B, MIR191, MIR192, MIR193A, MIR193B, MIR195, MIR196A1, MIR196B, MIR197, MIR198, MIR199A1, MIR199A2, MIR199B,
MIR19A, MIR19B1, MIR200A, MIR200B, MIR200C, MIR203A, MIR204, MIR205, MIR206, MIR20A, MIR20B, MIR21, MIR210, MIR210HG, MIR211, MIR212, MIR214, MIR215, MIR216A, MIR216B, MIR217, MIR219A1, MIR219A2, MIR22, MIR221,
MIR222, MIR223, MIR224, MIR2392, MIR23A, MIR23B, MIR25, MIR26B, MIR27A, MIR27B, MIR28, MIR296, MIR29A, MIR29B1, MIR29B2, MIR29C, MIR300, MIR301A, MIR302A, MIR30A, MIR30B, MIR30C1, MIR30C2, MIR30D, MIR30E,
MIR31, MIR32, MIR320A, MIR328, MIR330, MIR335, MIR337, MIR338, MIR339, MIR33A, MIR33B, MIR340, MIR342, MIR345, MIR346, MIR34A, MIR34B, MIR34C, MIR361, MIR362, MIR363, MIR367, MIR370, MIR371A, MIR372,
MIR373, MIR374A, MIR374B, MIR375, MIR376C, MIR377, MIR378A, MIR379, MIR382, MIR384, MIR3923, MIR409, MIR421, MIR422A, MIR423, MIR424, MIR425, MIR4262, MIR429, MIR433, MIR4435-2HG, MIR448, MIR449A, MIR451A, MIR452,
MIR455, MIR4707, MIR483, MIR485, MIR486-1, MIR487A, MIR489, MIR490, MIR491, MIR492, MIR493, MIR494, MIR495, MIR497, MIR500A, MIR503, MIR504, MIR506, MIR508, MIR5100, MIR511, MIR518B, MIR519C, MIR519D, MIR520G,
MIR522, MIR532, MIR539, MIR541, MIR542, MIR551A, MIR551B, MIR564, MIR573, MIR574, MIR579, MIR582, MIR595, MIR598, MIR608, MIR610, MIR612, MIR615, MIR616, MIR622, MIR625, MIR630, MIR638, MIR639, MIR646,
MIR652, MIR655, MIR661, MIR663A, MIR675, MIR708, MIR761, MIR802, MIR873, MIR874, MIR885, MIR887, MIR9-1HG, MIR92B, MIR93, MIR940, MIR944, MIR9500, MIR96, MIR98, MIR99A, MIR99B, MIRLET7B, MIRLET7C, MIRLET7E,
MIRLET7G, MIRLET7I, MITF, MKI67, MKNK1, MLANA, MLF2, MLH1, MLLT11, MLXIPL, MME, MMEL1, MMP1, MMP10, MMP11, MMP12, MMP13, MMP14, MMP15, MMP16, MMP17, MMP19, MMP2, MMP21, MMP23A,
MMP23B, MMP24, MMP26, MMP28, MMP3, MMP7, MMP8, MMP9, MMRN1, MNX1-AS1, MOB1A, MOK, MORF4, MPEG1, MPHOSPH8, MPL, MPO, MPZ, MPZL1, MRC1, MRC2, MRE11, MRPL28, MRTFA, MSC,
MSH2, MSH3, MSH6, MSI1, MSLN, MSMB, MSN, MSR1, MSRA, MSRB3, MST1, MST1R, MSX1, MT-CO1, MT-CO2, MT1A, MT1B, MT1DP, MT1G, MT1H, MT1M, MT3, MTA1, MTA2, MTA3,
MTAP, MTBP, MTCO2P12, MTDH, MTG1, MTHFD2, MTHFR, MTMR3, MTNR1A, MTOR, MTSS1, MTTP, MTUS1, MUC1, MUC12, MUC16, MUC2, MUC20, MUC4, MUC5AC, MUC5B, MUC6, MUCL1, MUL1, MUM1,
MVD, MVP, MXD1, MXI1, MYB, MYBL2, MYBPH, MYC, MYCBPAP, MYCL, MYCN, MYD88, MYDGF, MYH10, MYH11, MYH2, MYH6, MYH9, MYL12A, MYL12B, MYL9, MYLK, MYO10, MYO18A, MYO18B,
MYO1B, MYO1C, MYO1E, MYO5A, MYO6, MYO9B, MYOCD, MYOD1, MYOF, MYOG, MYOM2, MZF1, N4BP2L1, NACC1, NAGK, NAMPT, NANOG, NANOGP8, NANOS1, NAP1L1, NAT10, NAT2, NBAT1, NBEAL2, NBN,
NBR1, NCAM1, NCK1, NCK2, NCOA1, NCOA3, NCOR2, NCRUPAR, NDN, NDRG1, NDRG2, NDRG4, NDST4, NDUFA13, NDUFB9, NEAT1, NECTIN1, NECTIN3, NEDD1, NEDD4, NEDD4L, NEDD9, NEFL, NEFM, NELFE,
NELL1, NELL2, NENF, NES, NET1, NEU1, NEURL1, NEUROD1, NEUROG1, NFAT5, NFATC1, NFATC2, NFE2L2, NFIB, NFKB1, NFKBIA, NFKBIB, NGF, NGFR, NHERF1, NHERF2, NHLH1, NID1, NIN, NISCH,
NKD2, NKILA, NKX2-1, NKX2-2, NKX3-1, NKX3-2, NLK, NLRP2, NME1, NME1-NME2, NME2, NME3, NME9, NMI, NMS, NMU, NNAT, NNMT, NOB1, NODAL, NOG, NOLC1, NOP14, NOS1, NOS2,
NOS3, NOTCH1, NOTCH2, NOTCH3, NOTCH4, NOX4, NPC1, NPEPPS, NPM1, NPNT, NPPA, NPTN, NPTX2, NPY, NPY2R, NQO1, NQO2, NR0B1, NR0B2, NR1H4, NR1I2, NR2C2, NR2E3, NR2F2, NR3C1,
NR4A1, NR4A3, NR5A2, NRAS, NRG1, NRG2, NRP1, NRP2, NSD2, NSUN6, NT5C2, NT5E, NTF3, NTN1, NTN4, NTNG1, NTRK1, NTRK2, NTRK3, NTS, NTSR1, NUAK1, NUBPL, NUCB2, NUCLEOLIN,
NUDCD1, NUMBL, NUP214, NUP62, NUPR1, NUS1, NUSAP1, NXF1, NXT1, OBP2A, OBSCN, OCIAD1, OCLN, OCM, ODC1, OGG1, OGN, OGT, OLFM4, OLIG2, ONECUT1, OPCML, OPN1LW, OPN1MW, OPN1MW2,
OPN1MW3, OPRM1, OPRPN, OR51E1, OR51E2, ORAI1, ORM2, OSBP2, OSCP1, OSM, OTUB1, OTUD4, OVOL2, P2RX4, P2RX5, P2RX7, P2RY1, P2RY10, P2RY2, P4HA1, P4HA2, P4HB, PA2G4, PACERR, PADI1,
PADI4, PAEP, PAFAH1B1, PAG1, PAGE5, PAK1, PAK4, PAK5, PAK6, PALD1, PALLD, PANDAR, PANTR1, PANX1, PAPPA, PAQR3, PARD3, PARD6A, PARG, PARN, PARP1, PARP14, PARP6, PART1, PARVB,
PAWR, PAX2, PAX3, PAX5, PAX7, PAX8, PAX9, PBK, PBRM1, PBX1, PBX3, PC, PCA3, PCAT1, PCAT29, PCBP1, PCDH10, PCDH17, PCDH8, PCDH9, PCDHB9, PCGEM1, PCGF2, PCLAF, PCM1,
PCNA, PCNT, PCSK1, PCSK2, PCSK6, PCSK9, PDC, PDCD1, PDCD4, PDE3B, PDE5A, PDGFA, PDGFB, PDGFD, PDGFRA, PDGFRB, PDHX, PDIA2, PDIA6, PDIK1L, PDK1, PDK4, PDLIM1, PDLIM5, PDLIM7,
PDPK1, PDPN, PDX1, PDZK1, PEA15, PEAK1, PEBP1, PEBP4, PECAM1, PEDS1, PEDS1-UBE2V1, PEG10, PELO, PELP1, PER1, PER2, PER3, PF4, PFN1, PFN2, PGF, PGK1, PGPEP1, PGR, PGRMC2,
PHB1, PHGDH, PHIP, PHLDA1, PHLDA2, PHLPP1, PHLPP2, PHOX2B, PHPT1, PI4KA, PIAS4, PIEZO1, PIGR, PIK3C2B, PIK3CA, PIK3CB, PIK3CD, PIK3CG, PIK3R1, PIK3R2, PIK3R3, PIK3R5, PIKFYVE, PIM1, PIN1,
PINX1, PIP4K2A, PIP4K2B, PITPNC1, PITPNM1, PITPNM3, PITX2, PIWIL2, PIWIL3, PKD1, PKD2, PKLR, PKM, PKN1, PKN3, PKNOX1, PKP1, PKP3, PLA2G15, PLA2G1B, PLA2G2A, PLA2G4A, PLA2G6, PLA2R1, PLAAT3,
PLAAT4, PLAG1, PLAGL1, PLAT, PLAU, PLAUR, PLB1, PLCD1, PLCG1, PLD1, PLD2, PLEC, PLG, PLK1, PLK4, PLOD1, PLOD2, PLPP1, PLPP3, PLPP5, PLRG1, PLS3, PLXDC1, PLXNB1, PLXNB3,
PLXNC1, PLXND1, PMEL, PMEPA1, PML, PMP22, PMS2, PNO1, PNPLA2, PODXL, POFUT3, POFUT4, POLD1, POLD3, POLDIP2, POLE, POMC, PON2, POPDC1, POPDC3, POSTN, POT1, POU1F1, POU3F4, POU5F1,
PPARA, PPARD, PPARG, PPARGC1A, PPFIA1, PPIA, PPM1A, PPM1D, PPM1E, PPP1CA, PPP1R12C, PPP1R13B, PPP1R13L, PPP1R14A, PPP1R14C, PPP1R2C, PPP1R3A, PPP1R7, PPP1R8, PPP1R9B, PPP2CA, PPP2CB, PPP2R1A, PPP2R2C, PPP3CA,
PPP4C, PPRC1, PPT1, PPWD1, PPY, PR@, PRAF2, PRAME, PRAP1, PRB1, PRB2, PRCC, PRCP, PRDM1, PRDM14, PRDM2, PRDX2, PRDX4, PREX1, PRF1, PRG2, PRKAA1, PRKAA2, PRKAB1, PRKAB2,
PRKCA, PRKCB, PRKCD, PRKCE, PRKCI, PRKD1, PRKDC, PRKN, PRL, PRLR, PRMT1, PRMT6, PRMT7, PRMT9, PRND, PRNP, PROK1, PROM1, PROS1, PROX1, PRPF31, PRPH2, PRR11, PRRT2, PRRX1,
PRRX2, PRSS1, PRSS2, PRSS22, PRSS3, PRSS55, PRSS58, PRSS8, PRUNE1, PRUNE2, PSAP, PSAT1, PSCA, PSEN1, PSG2, PSIP1, PSMA5, PSMB10, PSMB8, PSMD10, PSMD2, PSMD4, PSMD9, PSMG2, PTAFR,
PTBP1, PTCH1, PTEN, PTENP1, PTGDS, PTGER3, PTGES, PTGES3, PTGS1, PTGS2, PTH, PTH1R, PTHLH, PTK2, PTK2B, PTK6, PTK7, PTN, PTOV1, PTP4A1, PTP4A2, PTP4A3, PTPA, PTPN1, PTPN11,
PTPN12, PTPN13, PTPN14, PTPN6, PTPN9, PTPRA, PTPRC, PTPRF, PTPRG, PTPRJ, PTPRR, PTPRT, PTPRU, PTPRZ1, PTRH2, PTTG1, PTX3, PVR, PVT1, PWAR1, PWAR4, PXN, PYCARD, PYGO2, QRSL1,
QSOX1, RAB11FIP1, RAB11FIP3, RAB11FIP4, RAB17, RAB1B, RAB22A, RAB25, RAB27A, RAB27B, RAB31, RAB32, RAB37, RAB3D, RAB3GAP1, RAB40B, RAB5A, RAB6A, RAB6B, RAB8A, RABGEF1, RAC1, RAC2, RAC3, RACGAP1,
RACK1, RAD21, RAD50, RAD51, RAF1, RAG1, RAG2, RAI2, RALBP1, RAMP3, RAN, RANBP1, RAP1A, RAP1B, RAP1GAP, RAP2B, RAPGEF3, RARA, RARB, RARRES1, RASA1, RASAL2, RASD1, RASGRF1, RASGRF2,
RASSF1, RASSF10, RASSF2, RASSF6, RASSF8, RB1, RBBP6, RBBP8, RBL2, RBM38, RBM45, RBM5, RBMS3, RBP2, RBPJP4, RBX1, RCAN1, RCC2, RCHY1, RCN1, RCOR1, RDX, RECK, RECQL, RECQL4,
REG1A, REG4, RELA, REN, RERG, REST, RET, RETN, RGCC, RGS16, RGS19, RGS22, RGS5, RGS6, RHAG, RHBDD2, RHBDF1, RHD, RHO, RHOA, RHOB, RHOBTB2, RHOC, RICTOR, RIGI,
RIMS2, RIN1, RIOK3, RIPK1, RIPK2, RIPK3, RMC1, RMDN1, RMDN2, RMDN3, RNASE1, RNASE3, RNASEH1, RNASEL, RNASET2, RND1, RND3, RNF111, RNF115, RNF125, RNF183, RNF19A, RNF2, RNF41, RNH1,
RNU1-1, RNY1, ROBO1, ROBO3, ROCK1, ROCK2, ROR1, ROR2, RORB, ROS1, RPE65, RPL13, RPL22L1, RPL29, RPL34, RPL36A, RPL39, RPLP2, RPPH1, RPRD1A, RPS12, RPS15A, RPS27, RPS5, RPS6KA1,
RPS6KA3, RPS6KA6, RPSA, RPSAP11, RRAD, RRAS, RRAS2, RREB1, RRM1, RRM2, RRM2B, RRP1B, RSF1, RSU1, RTL1, RTN4R, RTRAF, RUFY3, RUNDC3B, RUNX1, RUNX1T1, RUNX2, RUNX3, RXFP1, RXRB,
RXRG, RYBP, S100A1, S100A10, S100A11, S100A13, S100A14, S100A16, S100A2, S100A3, S100A4, S100A6, S100A7, S100A7A, S100A8, S100A9, S100B, S1PR1, S1PR2, SAA1, SAA@, SACK1D, SACM1L, SAE1, SAFB,
SAI1, SALL4, SARDH, SASH1, SAT1, SATB1, SATB2, SBF1, SBF2-AS1, SBSN, SCAF11, SCAI, SCAMP1, SCARA3, SCARA5, SCD, SCFV, SCGB1A1, SCGB2A2, SCGB3A1, SCHLAP1, SCIN, SCLC1, SCLY, SCN5A,
SCNN1B, SCO2, SCTR, SCUBE2, SCYL1, SDC1, SDC2, SDC3, SDCBP, SDF2, SDF4, SDHA, SDHAF2, SDHB, SDHC, SDHD, SDR9C7, SDS, SEC14L2, SEC16B, SELE, SELL, SELP, SELPLG, SEM1,
SEMA3A, SEMA3B, SEMA3C, SEMA3D, SEMA3E, SEMA3F, SEMA4B, SEMA4D, SEMA5A, SEMA6A, SEMA7A, SENP1, SENP2, SENP3, SERBP1, SERPINA1, SERPINA13P, SERPINA3, SERPINA4, SERPINA5, SERPINA7, SERPINB2, SERPINB4, SERPINB5, SERPINB9,
SERPINE1, SERPINE2, SERPINF1, SERTAD1, SESN2, SET, SETBP1, SETD1A, SETD2, SETDB1, SF3B1, SFN, SFRP1, SFRP2, SFRP4, SFRP5, SFTPA1, SFTPA2, SFTPC, SFTPD, SFXN1, SGCG, SGK3, SGSM3, SH2B1,
SH2D1A, SH3BGRL3, SH3BP1, SH3BP4, SH3GL1, SH3GL2, SH3GLB2, SH3PXD2A, SHARPIN, SHC1, SHCBP1, SHF, SHH, SHISA3, SHOC2, SHQ1, SHROOM3, SI, SIAH2, SIGLEC7, SIK1, SIK1B, SIM1, SIN3A, SIPA1,
SIRPA, SIRT1, SIRT4, SIRT6, SIRT7, SIVA1, SIX1, SIX2, SIX3, SKA1, SKA3, SKAP1-AS2, SKAP2, SKI, SKP1, SKP2, SLC12A5, SLC12A9, SLC16A1, SLC16A3, SLC16A4, SLC19A1, SLC1A5, SLC20A1, SLC22A3,
SLC25A21, SLC25A3, SLC26A4, SLC28A1, SLC2A1, SLC2A3, SLC2A4RG, SLC30A4, SLC34A2, SLC38A3, SLC39A10, SLC39A4, SLC39A6, SLC4A7, SLC4A9, SLC52A1, SLC52A2, SLC5A5, SLC6A14, SLC6A2, SLC6A8, SLC7A11, SLC7A5, SLC9A1, SLCO1B3,
SLCO2B1, SLCO6A1, SLIT2, SLIT3, SLITRK3, SLN, SLPI, SLU7, SMAD1, SMAD2, SMAD3, SMAD4, SMAD7, SMAGP, SMARCA1, SMARCA4, SMARCB1, SMARCC1, SMARCD1, SMARCE1, SMC4, SMG1, SMN1, SMN2, SMPD1,
SMPD3, SMR3B, SMUG1, SMURF1, SMURF2, SMYD3, SNAI1, SNAI2, SNCG, SND1, SNED1, SNHG1, SNHG12, SNHG16, SNIP1, SNORD14B, SNORD14C, SNORD14D, SNORD14E, SNORD15A, SNORD35B, SNRK, SNRNP40, SNRPF, SNTA1,
SOAT1, SOCS1, SOCS2, SOCS3, SOD2, SOS1, SOST, SOSTDC1, SOX10, SOX11, SOX17, SOX18, SOX2, SOX4, SOX5, SOX9, SP1, SP3, SP7, SPAG4, SPAG5, SPAG8, SPAG9, SPAM1, SPARC,
SPARCL1, SPATA19, SPDEF, SPHK1, SPHK2, SPINK1, SPINK13, SPINK7, SPINT1, SPINT2, SPOCK1, SPOP, SPP1, SPRR2A, SPRY1, SPRY4-IT1, SPTAN1, SPZ1, SQLE, SQSTM1, SRA1, SRC, SRCIN1, SRD5A2, SREBF1,
SRF, SRGN, SRI, SRPK1, SRPX2, SRRM2, SRSF1, SRSF6, SS18, SSAV1, SSBP1, SSRP1, SST, SSTR1, SSTR2, SSTR4, SSTR5, SSX1, SSX2, SSX2B, ST13, ST14, ST3GAL3, ST3GAL4, ST6GAL1,
ST6GALNAC1, ST6GALNAC2, ST6GALNAC4, ST8SIA1, STAB1, STAG2, STARD13, STAT1, STAT3, STAT5A, STAT5B, STAT6, STC1, STC2, STEAP1, STEAP4, STIM1, STK11, STK26, STK32B, STK38L, STMN1, STMN3, STOM, STOML2,
STRN4, STS, STUB1, STX1A, STYK1, SUB1, SUDS3, SULF1, SULF2, SULT1A1, SULT1A2, SULT1E1, SUPT5H, SUSD2, SUV39H1, SUZ12, SVEP1, SYBU, SYK, SYNE1, SYNE2, SYNJ2, SYNPO2, SYP, SYT1,
SYTL2, TAAR5, TAC1, TACR1, TACSTD2, TAFAZZIN, TAGLN, TAL1, TAM, TAP1, TAPBP, TARBP2, TAS2R13, TAS2R38, TAT, TATDN1, TBC1D9, TBCB, TBK1, TBL1XR1, TBPL1, TBX1, TBX2, TBX21, TBX3,
TBXA2R, TBXAS1, TCEA1, TCF12, TCF21, TCF3, TCF4, TCF7, TCF7L2, TCIM, TCL1A, TCL1B, TCP1, TDO2, TEAD1, TEF, TEK, TELO2, TERC, TERF1, TERF2, TERF2IP, TERT, TES, TESC,
TET1, TET2, TF, TFAP2A, TFAP2C, TFCP2, TFDP1, TFE3, TFEB, TFF1, TFF2, TFF3, TFPI, TFPI2, TFRC, TG, TGFA, TGFB1, TGFB2, TGFB3, TGFBI, TGFBR1, TGFBR2, TGFBR3, TGFBRAP1,
TGIF1, TGIF2, TGM2, TH, THAP11, THBD, THBS1, THBS2, THBS3, THOC1, THOP1, THPO, THRA, THRSP, THY1, TIAM1, TICAM2, TIMM8A, TIMP1, TIMP2, TIMP3, TIMP4, TINAGL1, TIPE2, TIPE3,
TJP1, TKT, TKTL1, TLCD3A, TLE5, TLN1, TLR3, TLR4, TLR7, TLR8, TLR9, TM4SF1, TM4SF5, TM7SF2, TMBIM4, TMBIM6, TMED10, TMED7, TMED7-TICAM2, TMEFF2, TMEM106A, TMEM18, TMEM207, TMEM52B, TMEM88,
TMEM8B, TMEM97, TMOD4, TMPRSS13, TMPRSS2, TMPRSS4, TMPRSS6, TMSB10, TMSB15A, TMSB4X, TNC, TNF, TNFAIP1, TNFAIP2, TNFAIP3, TNFAIP8, TNFRSF10A, TNFRSF10B, TNFRSF10C, TNFRSF10D, TNFRSF11A, TNFRSF11B, TNFRSF12A, TNFRSF1A, TNFRSF1B,
TNFRSF21, TNFRSF25, TNFRSF6B, TNFSF10, TNFSF11, TNFSF12, TNFSF12-TNFSF13, TNFSF13, TNFSF13B, TNFSF14, TNK2, TNKS, TNNC1, TNNI3K, TNNT1, TNS1, TNS3, TOB1, TOMM34, TOP2A, TOP2B, TOPBP1, TOPORS, TOX3, TP53,
TP53BP1, TP53BP2, TP53INP1, TP63, TP73, TPBG, TPD52, TPD52L2, TPI1, TPM1, TPM4, TPMT, TPO, TPP1, TPT1, TPX2, TRAF1, TRAF2, TRAF4, TRAF6, TRAM1, TRAP, TRAP1, TRAPPC9, TRBV20OR9-2,
TREM2, TREX1, TRIB1, TRIB3, TRIM16, TRIM22, TRIM24, TRIM25, TRIM27, TRIM28, TRIM29, TRIM3, TRIM44, TRIM46, TRIM62, TRIP10, TRIP13, TRIP6, TRIT1, TRO, TRPM1, TRPM7, TRPM8, TRPV1, TRPV2,
TSC1, TSC2, TSG101, TSHR, TSHZ1, TSPAN1, TSPAN12, TSPAN2, TSPAN7, TSPAN8, TSPO, TSPYL5, TTC4, TTF1, TTK, TTN, TTR, TUBA1B, TUBB3, TUBGCP2, TUG1, TUSC2, TUSC3, TUSC7, TUT4,
TWIST1, TWIST2, TWSG1, TXN, TXNDC15, TXNDC5, TXNIP, TXNRD1, TXNRD2, TYK2, TYMP, TYMS, TYR, TYRO3, TYRP1, UBA1, UBA2, UBAP2L, UBASH3B, UBD, UBE2C, UBE2D1, UBE2D3, UBE2I, UBE2L3,
UBE2S, UBE2T, UBE2V1, UBE3C, UBE4B, UBL5, UBR4, UBR5, UCA1, UCHL1, UCHL3, UCHL5, UCN, UCN3, UCP1, UCP2, UGCG, UGT1A1, UGT1A7, UGT2B15, UGT2B17, UGT8, UHRF1, ULK1, UMPS,
UNC45A, UNC5B, UPF1, UPK1A, UPK2, UPK3A, UPP1, UPP2, UQCRFS1, URGCP, URI1, USO1, USP17L9P, USP18, USP22, USP25, USP4, USP7, UTP20, UTRN, UVRAG, VANGL1, VANGL2, VAPB, VASH1,
VASP, VAV1, VAV2, VAV3, VCAM1, VCAN, VCL, VCP, VDAC1, VDR, VEGFA, VEGFB, VEGFC, VEGFD, VHL, VIM, VIP, VMP1, VPS51, VPS9D1-AS1, VSNL1, VTA1, VTCN1, VTN, VWCE,
VWF, WARS1, WARS2, WAS, WASF1, WASF2, WASF3, WDHD1, WDR5, WFDC2, WIF1, WIPF1, WLS, WNK1, WNT1, WNT10B, WNT11, WNT2, WNT3, WNT3A, WNT5A, WNT5B, WNT7B, WSB1, WSB2,
WT1, WWOX, WWP1, WWTR1, XAF1, XAGE1A, XAGE1B, XBP1, XDH, XIAP, XIST, XPC, XPO1, XPR1, XRCC1, XRCC3, XRN2, YAP1, YBEY, YBX1, YES1, YJU2B, YTHDC2, YWHAE, YWHAZ,
YY1, YY1AP1, YY2, ZAP70, ZBED1, ZBP1, ZBTB10, ZBTB7A, ZC3H12A, ZDHHC2, ZEB1, ZEB1-AS1, ZEB2, ZFAS1, ZFHX3, ZFP36, ZFX, ZFYVE9, ZG16B, ZHX2, ZIC2, ZKSCAN3, ZMIZ1, ZNF143, ZNF217,
ZNF253, ZNF281, ZNF300, ZNF300P1, ZNF331, ZNF350, ZNF382, ZNF395, ZNF436, ZNF569, ZNF629, ZNF652, ZNF654, ZNF703, ZNF763, ZNF92, ZNRD2, ZYX

Gene set: Neoplasm Metastasis
